# ZNF581 (zinc finger protein 581)

Organism: Homo sapiens
Source: ChEA3 tissue library, circulatory
Content: genes co-expressed with the factor in samples of this tissue

Co-expressed genes (300):
TBC1D22A, ZNF524, AK1, FNDC11, VPS37D, TCEA2, ZNF775, MYL6B, ZNF768, POLL, FAAP100, PGLS, ZFYVE19, EFNA3, OPRL1, TPRN, SDCBP2, CDC42EP5, NFKBIL1, UBTD1, ZNF205, SHARPIN, MPST, DNAJC4, MCRIP1,
HSF1, CACNB3, ETNK2, MVB12A, CPTP, ZNF358, ZNF446, DAPK3, CERS1, ZNF282, ESS2, CRIP2, CCDC106, PRKAR1B, B3GNT8, CTB-50L17.10, DEAF1, BORCS6, RGS19, NANOS3, BBC3, LRRC75B, HS1BP3, SIGIRR, PPP1R35,
ZNF653, CHMP6, BOK, INPP5K, CDC34, CASTOR1, KANK3, MOB2, RPL19, PRRG2, CUEDC2, EFNA4, MAP2K2, APBB1, TMEM102, BAD, MAPK12, WBP1, HEXIM2, PTOV1, FAM171A2, SLC9A5, OGFOD2, FAM89B, ENKD1,
ST6GALNAC6, TOP3B, RFNG, WHR1, DDAH2, RGL2, VPS9D1, HYI, HTRA2, GTF2F1, OXLD1, VILL, TAFAZZIN, ST6GALNAC4, PLD2, CTA-963H5.5, TEPSIN, RHPN1, ZNHIT2, BCAT2, LMNTD2, MTA1, SHC2, KXD1, PAOX,
RPL18A, NME3, CCDC188, ZDHHC1, PPP1R37, SAXO4, NPDC1, ZSCAN2, WDR24, BCAR1, ARRDC1, NYAP1, SSBP4, NARF, EVA1B, C1orf35, FBXW9, SPSB3, ZFTRAF1, YJU2B, SPATA20, ATG4B, PCSK4, SAMD10, RFXANK,
PWWP2B, RAC3, DNAL4, ROM1, SELENOO, UCKL1, EPOR, MPND, INO80B, NPEPL1, AKAP8L, CACFD1, GFER, KLC4, TST, CPSF1, PPOX, MST1, GPX1, TBKBP1, TMEM91, SCRN2, MAP1LC3A, CCDC85B, HCFC1R1,
NADK, ZNF428, CLPP, MZT2A, PEX10, GAS2L1, METTL25B, RNF5, CTXN1, NAT14, SIRT3, FADS3, DPP7, SPATC1L, NOA1, URAHP, RNF208, TMEM25, STK25, HYAL3, BTBD2, MAPK11, PDLIM4, RPL18, XRCC1,
CRYL1, ZNF219, HOXA6, ARL2, THAP3, DBNDD1, NDUFS8, CLDN15, LEMD2, GPS1, ARMC7, C14orf93, CYB5D2, GPR108, UNC119, GPR162, NUDT14, OVCA2, RNPEPL1, RAB40C, TMEM240, TLE2, JMJD7, SPINDOC, XKR8,
HSD11B1L, HOXB7, ZNF512B, TMEM219, STARD3, TMUB2, ZNF513, FRS3, C17orf67, FBXL19, FRAT1, GALE, MRPL10, TBC1D9B, ZNF687, KLHDC9, GRN, MZT2B, CTC-435M10.3, ZNF579, TRABD, NHLRC4, ABHD17A, ADCK2, EPOP,
DDRGK1, C8orf58, FAM53A, DUSP8P5, PPCDC, ABHD8, GALK1, CCDC183, CBARP, NISCH, LRSAM1, DGKZ, UBXN1, HSD17B1, TMEM115, GORASP1, RNF166, ASMTL, ATXN7L3, ZNF771, FDXR, TUT1, HID1, ZNF76, TSC22D4,
HGS, CEL, FKBPL, CORO1B, TRIP6, SIN3B, MEN1, MACROD1, TMEM205, GNB2, TMEM121, PHOSPHO1, STX5, MIF4GD, GAMT, SIPA1, ALKBH4, ST3GAL3, LYL1, USP20, RP11-178C3.8, B3GALT4, SLX9, TUSC2, CHKB,
DXO, TRPV4, SYNGR2, HPCAL1, HDAC7, ZDHHC8, SLC45A3, TRAPPC6A, INPP5E, ACBD4, SLC45A1, MXD4, SYCE1L, UCN, ZGLP1, ZNF74, PPP1R26, B3GALT6, TACSTD2, ZNF837, REXO4, COASY, SGSM3, ACSF2, PIAS4
